Organism: Homo sapiens
Source: Harmonizome dataset HMDB Metabolites of Enzymes
Set type: metabolite
Association: protein-metabolite associations by manual literature curation
Measurement: association by literature curation

Genes (48):
ACAP1, ACAP2, AGAP1, AGAP2, AGK, AGPAT1, AGPAT2, AGPAT3, AGPAT4, AGPAT5, ATP10A, ATP10B, ATP10D, ATP11A, ATP11B, ATP11C, ATP8A1, ATP8A2, ATP8B1, ATP8B2, ATP8B3, ATP8B4, ATP9A, DDHD1, DDHD2,
DGKG, DGKH, DGKK, LCLAT1, LIPH, LIPI, MOGAT2, NAPEPLD, OSBPL1A, OSBPL2, PDE4D, PLCD3, PLPP1, PLPP2, PLPP3, PLPP4, PLPP5, PLPP6, PLPP7, PLPPR4, PLPPR5, PLTP, RAB11FIP2

Set: PA(20:4(5Z,8Z,11Z,14Z)e/2:0)
Link: http://www.hmdb.ca/metabolites/HMDB11156
